Relations of Homo sapiens EVPLL in curated interaction databases, through Pathway Commons

EVPLL interacts with CIC (BioGRID) [PMID 29844126]; PRKN (BioGRID) [PMID 35256949].